# GCCUGUG

Organism: Mus musculus
Source: miEAA, miRBase Seed family mature

microRNAs (1):
- mmu-miR-6992-5p
